Organism: Saccharomyces cerevisiae S288C
Source: Saccharomyces Genome Database phenotype annotations

Genes whose perturbation gives this phenotype (1):
- BNA2 (dioxygenase BNA2): overexpression, classical genetics, ~49-fold increase in xanthurenate, a metabolite of the NAD+ (BNA) biosynthesis pathway, in middle-ag PMID:32493904

Phenotype: chemical compound accumulation: increased (xanthurenate)
Parent terms: is a chemical compound accumulation: increased
